Organism: Gallus gallus
Source: Gene Ontology annotations
Aspect: biological process
Evidence codes: IEA electronic annotation; ISS sequence or structural similarity

Genes annotated directly (2):
- STAT3 (signal transducer and activator of transcription 3): involved in, ISS
- FTO (FTO, alpha-ketoglutarate dependent dioxygenase): involved in, IEA

Further genes annotated to more specific terms (7):
A0A8V0ZS95, GHR, GHRHR, GHSR, SH3PXD2B, SMO, VIL1

GO term: regulation of multicellular organism growth
Any process that modulates the frequency, rate or extent of growth of the body of an organism so that it reaches its usual body size.
Identifier: GO:0040014
Synonyms: regulation of body growth; regulation of body size
Parent terms: is a regulation of developmental growth; is a regulation of multicellular organismal process
Regulates: regulates multicellular organism growth
Child terms with annotated genes: positive regulation of multicellular organism growth (7)
